Gene set: PMC4196925-pone.0109760.s005.xlsx-Supp Table 1 Genes In Immune mo-STAT6 Mod STAT6
Species: Homo sapiens
Database: Enrichr library Rummagene transcription factors
Study: PMC4196925
Set type: gene sets mined from supplementary tables of open-access papers
Resource: https://rummagene.com/

Genes (94):
ABHD5, AGO4, ANKRD13D, ANP32A, ANP32CP, ARAP1, ARAP3, ARHGAP19, ARHGAP27, ARHGEF2, ARID3A, BEST1, C5AR1, C5AR2, CBX1, CDK19, CHST15, CPPED1, CRK, CYB5R4, DENND3, EEPD1, ENTPD1, ERGIC1, EVI2B,
GIT2, GLT1D1, GMIP, GRB2, GTF2I, H3-3A, H3-5, HAL, HDAC5, KDM4B, KIF13A, LAMP2, LASP1, LPGAT1, LRRC4, LSP1, MARK2, MCU, MEGF9, MTMR3, MYO1F, MYO9B, NCF2, NPL, NR6A1,
NUMB, OAZ2, OSBPL11, PAK1, PAK2, PCBP1, PILRB, PIP4P2, PLEKHM1, PTAFR, RAB11FIP1, RAB7A, RASGRP4, RASSF2, RBM47, RCOR1, RRAGD, SH3KBP1, SIRPB1, SIRPG, SLC43A2, SLCO3A1, SNAP23, SNX27, STAT6,
STK38L, STK40, TBC1D1, TBL1X, TBL1Y, TFE3, TM6SF1, TMEM43, TYK2, UBE2R2, UBE4B, ULK1, UNC119, USP4, VDR, WWP2, ZBTB34, ZFAND3, ZNF516
